GO term: positive regulation of vascular associated smooth muscle cell proliferation
Species: Homo sapiens
Database: Gene Ontology annotations
Description: Any process that activates or increases the frequency, rate or extent of vascular smooth muscle cell proliferation.
Identifier: GO:1904707
Synonyms: positive regulation of vascular smooth muscle cell proliferation; positive regulation of VSMC proliferation; up regulation of vascular smooth muscle cell proliferation; up regulation of VSMC proliferation; up-regulation of vascular smooth muscle cell proliferation; up-regulation of VSMC proliferation
Parent terms: is a positive regulation of smooth muscle cell proliferation; is a regulation of vascular associated smooth muscle cell proliferation
Regulates: positively regulates vascular associated smooth muscle cell proliferation
Aspect: biological process
Evidence codes: IDA direct assay; IEA electronic annotation; IGI genetic interaction; IMP mutant phenotype; ISS sequence or structural similarity

Genes annotated directly (40):
- MIR135B (microRNA 135b): involved in, IDA (results in division of aortic smooth muscle cell) PMID:26184978
- IGF1 (insulin like growth factor 1): involved in, IMP (results in division of aortic smooth muscle cell) PMID:26166810
- PDGFB (platelet derived growth factor subunit B): involved in, IDA PMID:12070119; IDA (occurs in smooth muscle cell of the pulmonary artery) PMID:19088079; IDA (results in division of aortic smooth muscle cell; part of platelet-derived growth factor receptor signaling pathway) PMID:23554459
- LDLRAP1 (low density lipoprotein receptor adaptor protein 1): involved in, IMP PMID:28257760
- MIR222 (microRNA 222): involved in, ISS (occurs in aorta)
- MIR448 (microRNA 448): involved in, IDA PMID:28799067
- MMP9 (matrix metallopeptidase 9): involved in, IMP (occurs in pulmonary artery) PMID:18667463; IEA
- MIR27B (microRNA 27b): involved in, ISS (part of non-canonical NF-kappaB signal transduction)
- NR4A3 (nuclear receptor subfamily 4 group A member 3): involved in, IGI with RNAcentral:URS000075DB2F_9606 (results in division of aortic smooth muscle cell; part of platelet-derived growth factor receptor signaling pathway) PMID:23554459
- MIR214 (microRNA 214): involved in, IDA (results in division of smooth muscle cell of the pulmonary artery; part of cellular response to hypoxia) PMID:27144530; IDA (occurs in pulmonary artery) PMID:28684904
- MIR221 (microRNA 221): involved in, IMP (occurs in smooth muscle cell of the pulmonary artery; part of platelet-derived growth factor receptor signaling pathway) PMID:19088079; ISS (occurs in aorta)
- MFN2 (mitofusin 2): involved in, IMP (part of cellular response to hypoxia; results in division of smooth muscle cell of the pulmonary artery) PMID:27640178
- RGCC (regulator of cell cycle): involved in, IDA PMID:11687586
- GJA1 (gap junction protein alpha 1): acts upstream of, IMP (occurs in aorta) PMID:28342807
- MIR499A (microRNA 499a): involved in, IDA (results in division of aortic smooth muscle cell) PMID:26184978
- MIR301A (microRNA 301a): involved in, IDA (results in division of smooth muscle cell of the pulmonary artery) PMID:25681685
- ADAMTS1 (ADAM metallopeptidase with thrombospondin type 1 motif 1): involved in, IGI with RNAcentral:URS00003A19A3_9606 PMID:28890348
- XBP1 (X-box binding protein 1): involved in, IDA PMID:26315405
- MEF2D (myocyte enhancer factor 2D): involved in, IGI with RNAcentral:URS0000355E82_9606 (results in division of aortic smooth muscle cell) PMID:29118903
- HTR1B (5-hydroxytryptamine receptor 1B): involved in, IMP (occurs in female organism; results in division of smooth muscle cell of the pulmonary artery) PMID:25871906
- MIR208A (microRNA 208a): involved in, ISS (occurs in aorta; part of cellular response to insulin stimulus)
- FGF2 (fibroblast growth factor 2): involved in, IGI with APLN (occurs in smooth muscle cell of the pulmonary artery) PMID:23263626
- IGFBP5 (insulin like growth factor binding protein 5): involved in, IGI with RNAcentral:URS00001E3523_9606 (results in division of aortic smooth muscle cell) PMID:29016699
- MIR20A (microRNA 20a): involved in, IDA (occurs in smooth muscle cell of the pulmonary artery) PMID:22450430; IDA (results in division of smooth muscle cell of the pulmonary artery) PMID:25447536
- P2RY6 (pyrimidinergic receptor P2Y6): involved in, IMP (results in division of aortic smooth muscle cell; part of cellular response to angiotensin) PMID:28277742
- MIR146A (microRNA 146a): acts upstream of, IMP (occurs in aortic smooth muscle cell) PMID:30779466
- FOXJ2 (forkhead box J2): involved in, IDA (occurs in embryonic blood vessel endothelial progenitor cell) PMID:24792364
- DNMT1 (DNA methyltransferase 1): involved in, IMP (results in division of smooth muscle cell of the pulmonary artery; part of cellular response to hypoxia) PMID:27021683
- MIR26A1 (microRNA 26a-1): involved in, IMP (results in division of aortic smooth muscle cell) PMID:20857419
- JUN (Jun proto-oncogene, AP-1 transcription factor subunit): involved in, IMP (results in division of smooth muscle cell of the pulmonary artery) PMID:28701355
- MIR27A (microRNA 27a): involved in, ISS (part of non-canonical NF-kappaB signal transduction)
- FGF9 (fibroblast growth factor 9): involved in, IGI with RNAcentral:URS0000355E82_9606 (results in division of aortic smooth muscle cell) PMID:29118903; ISS
- IL10 (interleukin 10): involved in, ISS
- SMILR (smooth muscle induced lncRNA, enhancer of proliferation): involved in, IMP PMID:27052414
- MIR130A (microRNA 130a): involved in, IDA (occurs in pulmonary artery) PMID:24960162; IDA (results in division of smooth muscle cell of the pulmonary artery) PMID:25681685
- ERN1 (endoplasmic reticulum to nucleus signaling 1): involved in, IMP PMID:26315405
- BMPR1A (bone morphogenetic protein receptor type 1A): involved in, IMP (occurs in pulmonary artery) PMID:18667463; IEA
- MIR17 (microRNA 17): involved in, IDA (occurs in pulmonary artery) PMID:22161164; IMP (results in division of smooth muscle cell of the pulmonary artery; part of cellular response to hypoxia) PMID:27640178; ISS (occurs in pulmonary artery; part of cellular response to hypoxia)
- MMP2 (matrix metallopeptidase 2): involved in, IMP (occurs in pulmonary artery) PMID:18667463; IEA
- MIR21 (microRNA 21): involved in, IMP (happens during cellular response to hypoxia; occurs in pulmonary artery) PMID:20693317; IMP (occurs in femoral artery) PMID:21817107; IDA (results in division of aortic smooth muscle cell) PMID:22034194; IMP (results in division of smooth muscle cell of the pulmonary artery) PMID:26208095; 3 more

Genes annotated directly: involved in, IEA (11):
HPGD, FGFR2, TERT, DDR2, PAK1, TNF, GNAI2, MAP3K7, EDN1, MDM2, JAK2

Shown not to apply (1):
- XBP1 : involved in, IDA PMID:26315405
